Organism: Homo sapiens
Source: ChEA3 tissue library, fibroblast
Content: genes co-expressed with the factor in samples of this tissue

Co-expressed genes (300):
ARSA, FASTK, MAF1, B4GALT2, MTCO3P40, SUSD1, GRN, MTCO3P1, FCGRT, CTSA, SHISA5, RP11-90H3.2, VAT1, CHTOP, CALCOCO1, STARD3, CORO1B, NCSTN, ZNF602P, HMGB1P20, NCOR1P2, SLC39A13, RP11-330M2.4, GPAA1, SGSH,
SARAF, LILRA4, PLD3, ZNF863P, PIGT, RP11-700P18.2, RP11-552F3.12, PRDX5, GPS2, PPM1M, TNFRSF1A, SPNS1, ROS1, VPS39, FBXW5, CKS1BP3, RFXAP, RP11-172F4.2, SFXN3, KCTD17, FOXP3, EFEMP2, CLU, KLHL22, PCOLCE,
TRPC4AP, SLC75A1, VPS28, TOM1, SLC67A1, SDF4, ASB16, RSAD1, CHMP1A, GLI4, AKR7A2, TPP1, NCLN, BSG, TOMM40, KRT4, RP11-124L9.2, MZF1, COPE, MYL6B, ZER1, ARF5, TMEM129, PTOV1, PIGS,
NPW, BSDC1, RNF185, TMEM115, ZFTRAF1, MPG, ATP6AP1, HMG20B, UBTD1, NPIPA1, GBA1, STX10, TMEM150A, TAB1, ARAP1, GPX4, SCYL1, RPL5P5, RP11-425L10.1, TMEM184B, LMAN2, WDR6, NFKBIL1, PDLIM7, DPP7,
FNDC10, LAMTOR3P1, IMPDH1, ST6GALNAC6, DDOST, GAA, COG4, SLC39A3, PPIAP29, GSTM5, RTL8C, CXXC1, TSPAN17, DYRK1B, RNH1, IDUA, MAN2B1, WDR13, SERINC2, PMVK, CPTP, RHBDF1, ZNHIT2, MAN1B1, EGLN2,
SQSTM1, RAB34, LRRC75B, CST3, CAPN1, ACADVL, ZNF44, ARF1, PCED1A, NAPA, FAM234A, CRAT, SLC38A10, HS1BP3, DAP, SHISA4, NDUFS8, RPL18, UCN, TSC2, SHARPIN, SLC35B2, MXRA8, MTCO1P47, PSKH1,
DDAH2, PLXNB2, THAP12P3, RHOT2, ZNF668, CIAO3, NME3, PI4KAP2, RAB4B, SEMA3B, FLOT2, ZDHHC1, YIPF3, NUCB1, ABHD16A, TCN2, RAB11B, DNAJC11, SPATA20, RRAS, HSD17B1P1, ATG9A, AC104306.1, SLC25A1, B4GALT7,
WBP1, CPNE1, STUB1, HSF1, SGSM3, ME3, NR1H2, ULK1, HEXA, FAAP100, IL17RC, FPGS, DGCR6L, MIB2, PHF1, PYCR1, ABTB1, NAGLU, CNPPD1, ACTR1B, BCL3, RABAC1, GLMP, TMEM205, ABCF3,
TTLL1, MCRIP1, THAP8, NFATC4, CHTF8, AC145212.2, HDAC10, RPL8, WBP11P1, CRTAP, SLC25A39, SCAP, RPP21, TMUB1, KEAP1, CTC-559E9.6, TRAFD1, GUK1, GRINA, GPR137, GCSHP2, SLC39A1, PDK2, POLDIP2, PSMC5,
NME4, TRAPPC1, ARL2, ELK1, TBC1D9B, CALR, ACAD9, TPD52L2, LAMTOR1, DMPK, SH3GLB2, SSH3, RP1-241P17.7, AP2M1, ARFIP2, DDX49, CD99L2, TBC1D17, UBALD1, CDIPT, PI4KA, MTCO3P29, CD276, COPS7A, PLIN3,
TMED3, G6PC3, SH2B1, RP11-577H5.5, MBTPS1, RPS19P3, ALDH3B1, YIF1A, ZNF862, COQ9, PSAP, PLEKHF1, HSFY1, LGALS3, NRSN2, TWF2, USP20, RPS2P5, CANT1, UBAP1, LRTM2, PRAF2, ADAM15, DVL2, TMEM156,
RXRB, IGFBP6, COPG1, BMP1, PTTG1IP, TFE3, ETHE1, RARG, ABCA2, ANAPC2, PEPD, RBCK1, MAP1LC3A, TMED1, HIBADH, USF2, DGCR2, TAX1BP3, CLTA, TNS2, NUDT18, RP11-65E22.2, RPL7P11, B3GAT3, LYPLA2

Transcription factor: ZNF76 (zinc finger protein 76)
